microRNA: mmu-miR-6975-5p
Species: Mus musculus
Database: DIANA-TarBase v9

Targets supported by HITS-CLIP (2):
Ccne2, Tollip
